Organism: Homo sapiens
Source: Harmonizome dataset HPO Gene-Disease Associations
Set type: phenotype
Association: gene-phenotype associations by mapping disease genes to disease phenotypes
Measurement: association by data aggregation

Genes (35):
AAAS, ACTA2, ADAMTSL4, ATOH7, CHN1, COL3A1, DDC, ELP1, FBN1, FOXC1, GMPPA, GPR143, HHAT, KRT71, KRT74, LIPH, LPAR6, LRP5, MPZ, NDP, NME1, OCRL, ORAI1, PEX7, PHYH,
PIK3R1, PITX2, POMT2, PTEN, RB1, SH3TC2, SIX6, STIM1, TINF2, TMEM67

Gene set: abnormality of the pupil
An abnormality of the pupil. (Human Phenotype Ontology, HP_0000615)
Link: http://compbio.charite.de/hpoweb/showterm?id=HP:0000615
